# PHACTR2

Organism: Homo sapiens
Source: miEAA, miRTarBase mature

microRNAs (47):
hsa-miR-124-3p hsa-miR-1277-5p hsa-miR-136-5p hsa-miR-140-5p hsa-miR-145-5p hsa-miR-148a-3p hsa-miR-148b-3p hsa-miR-152-3p hsa-miR-155-5p hsa-miR-181a-5p hsa-miR-183-3p hsa-miR-185-5p hsa-miR-190a-3p hsa-miR-195-5p hsa-miR-21-5p hsa-miR-29a-3p hsa-miR-29b-3p hsa-miR-29c-3p hsa-miR-365a-3p hsa-miR-365b-3p hsa-miR-369-3p hsa-miR-371b-3p hsa-miR-374a-5p hsa-miR-374b-5p hsa-miR-374c-5p
hsa-miR-375-3p hsa-miR-378a-3p hsa-miR-383-3p hsa-miR-410-3p hsa-miR-4276 hsa-miR-4452 hsa-miR-4464 hsa-miR-4668-5p hsa-miR-4733-3p hsa-miR-4748 hsa-miR-4778-3p hsa-miR-5011-5p hsa-miR-5087 hsa-miR-5189-3p hsa-miR-5580-3p hsa-miR-5692b hsa-miR-5692c hsa-miR-590-3p hsa-miR-655-3p hsa-miR-6739-3p hsa-miR-708-3p hsa-miR-8068
